Organism: Candida dubliniensis CD36
Source: Gene Ontology annotations
Aspect: biological process
Evidence codes: IEA electronic annotation

Genes annotated directly: acts upstream of or within, IEA (6):
ARP8, CD36_04230, CD36_30090, CHL4, HTA3, POL2

GO term: CENP-A containing chromatin assembly
The formation of chromatin containing the histone H3 variant CENP-A to form centromeric chromatin. This specialised chromatin occurs at centromeric region in point centromeres, and the central core in modular centromeres.
Identifier: GO:0034080
Synonyms: CENP-A containing nucleosome assembly at centromere; centromere-specific histone exchange; centromeric DNA replication-independent nucleosome assembly; DNA replication-independent nucleosome assembly at centromere
Parent terms: is a chromatin organization; part of kinetochore assembly
